Organism: Mus musculus
Source: Gene Ontology annotations
Aspect: molecular function
Evidence codes: IDA direct assay; IEA electronic annotation; ISO sequence orthology

Genes annotated directly (1):
- Ptch1 (patched 1): enables, IDA (has input cholesterol; part of negative regulation of smoothened signaling pathway) PMID:30415841; IDA (has input cholesterol; part of negative regulation of smoothened signaling pathway) PMID:31548691; IDA (has input cholesterol; part of negative regulation of smoothened signaling pathway) PMID:35658032; IEA; 1 more

Further genes annotated to more specific terms (59):
- Abca3 (ATP-binding cassette, sub-family A member 3)
- Xkr4 (XK related 4)
- Vdac2 (voltage-dependent anion channel 2)
- Atp10b (ATPase, class V, type 10B)
- Abcb4 (ATP-binding cassette, sub-family B member 4)
- Tmem63b (transmembrane protein 63b)
- Tmem41b (transmembrane protein 41B)
- Plscr3 (phospholipid scramblase 3)
- Atp10a (ATPase, class V, type 10A)
- Xkr8 (XK related 8)
- Atp11a (ATPase, class VI, type 11A)
- Abca12 (ATP-binding cassette, sub-family A member 12)
- Ano7 (anoctamin 7)
- Ano6 (anoctamin 6)
- Pctp (phosphatidylcholine transfer protein)
- Xkr9 (XK related 9)
- Atp11c (ATPase, class VI, type 11C)
- Plscr4 (phospholipid scramblase 4)
- Atp8b1 (ATPase, class I, type 8B, member 1)
- Pitpnm2 (phosphatidylinositol transfer protein, membrane-associated 2)
- Pitpnb (phosphatidylinositol transfer protein, beta)
- Serinc2 (serine incorporator 2)
- Atp8a1 (ATPase phospholipid transporting 8A1)
- Plscr5 (phospholipid scramblase family, member 5)
- Ano4 (anoctamin 4)
- Abca2 (ATP-binding cassette, sub-family A member 2)
- Atp8b2 (ATPase, class I, type 8B, member 2)
- Spns2 (SPNS lysolipid transporter 2, sphingosine-1-phosphate)
- Plscr1 (phospholipid scramblase 1)
- Mfsd2a (MFSD2 lysolipid transporter A, lysophospholipid)
- Serinc5 (serine incorporator 5)
- Plscr1l1 (phospholipid scramblase 1 like 1)
- Plscr2 (phospholipid scramblase 2)
- Abca1 (ATP-binding cassette, sub-family A member 1)
- Atp9a (ATPase, class II, type 9A)
- Pitpnm1 (phosphatidylinositol transfer protein, membrane-associated 1)
- Ano3 (anoctamin 3)
- Clptm1l (CLPTM1-like)
- Pitpna (phosphatidylinositol transfer protein, alpha)
- Atp11b (ATPase, class VI, type 11B)
- Atp8b3 (ATPase, class I, type 8B, member 3)
- Atg9b (autophagy related 9B)
- Abca7 (ATP-binding cassette, sub-family A member 7)
- Atp9b (ATPase, class II, type 9B)
- Rft1 (RFT1 homolog)
- Serinc3 (serine incorporator 3)
- Vmp1 (vacuole membrane protein 1)
- Abcb1b (ATP-binding cassette, sub-family B member 1B)
- Abca4 (ATP-binding cassette, sub-family A member 4)
- Atg9a (autophagy related 9A)
- Abcb1a (ATP-binding cassette, sub-family B member 1A)
- Atp8b4 (ATPase, class I, type 8B, member 4)
- Ano9 (anoctamin 9)
- Mfsd2b (MFSD2 lysolipid transporter B, sphingolipid)
- Cdc50b (cell division cycle 50 P4-ATPase accessory subunit B)
- Atp8a2 (ATPase, aminophospholipid transporter-like, class I, type 8A, member 2)
- Atp8b5 (ATPase, class I, type 8B, member 5)
- Abcg1 (ATP binding cassette subfamily G member 1)
- Cdc50a (cell division cycle 50 P4-ATPase accessory subunit A)

GO term: intramembrane lipid carrier activity
Enables the transport of a lipid from a region of a membrane to a different region on the same membrane.
Identifier: GO:0140303
Parent terms: is a transporter activity; is a lipid carrier activity
Child terms with annotated genes: phosphatidylcholine intramembrane carrier activity (17); phospholipid scramblase activity (24); sphingolipid intramembrane carrier activity (8); ATPase-coupled intramembrane lipid carrier activity (28)
